Organism: Mus musculus
Source: Mouse Genome Informatics, Mammalian Phenotype annotations of single-gene genotypes

Genes whose perturbation gives this phenotype (4):
- Terc (telomerase RNA component): Terc<tm1Rdp>/Terc<tm1Rdp> PMID:10654945; Terc<tm1Rdp>/Terc<tm1Rdp> PMID:15893973
- Tert (telomerase reverse transcriptase): Tert<tm1Leah>/Tert<tm1Leah> PMID:11102810; Tert<tm1Yjc>/Tert<tm1Yjc> PMID:15282303; Tert<tm1Sear>/Tert<tm1Sear> PMID:17965232; 1 more
- Pot1a (protection of telomeres 1A): Pot1a<tm1Schg>/Pot1a<tm1.1Schg> PMID:16839876
- Ctc1 (CTS telomere maintenance complex component 1): Ctc1<tm1.1Schg>/Ctc1<tm1.1Schg> PMID:22531781

Further genes annotated to more specific terms (10):
- Dkc1 (dyskeratosis congenita 1, dyskerin)
- Fancc (Fanconi anemia, complementation group C)
- Dna2 (DNA replication helicase/nuclease 2)
- Dot1l (DOT1 like histone lysine methyltransferase)
- Trp53 (transformation related protein 53)
- Pold3 (polymerase (DNA-directed), delta 3, accessory subunit)
- Pif1 (PIF1 5'-to-3' DNA helicase)
- Neil2 (nei like 2 (E. coli))
- Pinx1 (PIN2/TERF1 interacting, telomerase inhibitor 1)
- Tinf2 (Terf1 (TRF1)-interacting nuclear factor 2)

Phenotype: abnormal telomere length
abnormal length of the terminal repetitive DNA section of a chromosome that is involved in chromosomal replication and senescence and protects the end of the chromosome from deterioration; normal length is a few hundred base pairs
Identifier: MP:0003155
Parent terms: is a abnormal telomere morphology
Child terms with annotated genes: decreased telomere length (9); increased telomere length (3)
